Organism: Bos taurus
Source: Gene Ontology annotations
Aspect: molecular function
Evidence codes: IBA biological aspect of ancestor; IEA electronic annotation

Genes annotated directly (2):
- SUCLG1: enables, IEA; IBA
- SUCLG2: enables, IEA; IBA

GO term: succinate-CoA ligase (GDP-forming) activity
Catalysis of the reaction: GTP + succinate + CoA = GDP + succinyl-CoA + phosphate.
Identifier: GO:0004776
Parent terms: is a succinate-CoA ligase activity
